INHA (Homo sapiens): relations recorded in curated interaction databases

INHA interacts with ACVR2A (BioGRID/HPRD) [PMID 10746731, 12385827]; CALR (IntAct/BioGRID) [PMID 26186194, 28514442, 33961781]; DVL2 (BioGRID) [PMID 34299191]; FAHD1 (BioGRID) [PMID 33961781]; FST (HPRD) [PMID 2036994]; HSPA5 (IntAct/BioGRID) [PMID 26186194, 28514442, 33961781]; IKBKG (IntAct/BioGRID) [PMID 26186194, 28514442, 33961781]; INHBA (HPRD) [PMID 11134153]; INHBB (HPRD) [PMID 11134153]; PDIA3 (IntAct/BioGRID) [PMID 26186194, 28514442, 33961781]; PPP2R3B (BioGRID) [PMID 33961781]; SIAH1 (IntAct/BioGRID) [PMID 25416956, 25910212]; TGFBR3 (HPRD) [PMID 10746731, 12385827].